NACAD
Homo sapiens, Harmonizome dataset Pathway Commons Protein-Protein Interactions

NAC alpha domain containing.  (NCBI Entrez Gene Database, 23148)

Link: http://www.ncbi.nlm.nih.gov/gene/23148
Set type: interacting protein
Association: protein-protein associations from low-throughput or high-throughput protein-protein interaction data
Measurement: association by data aggregation

Genes (10):
CBLC, HDAC6, MAP4K2, NR4A1, NRF1, PTK2, RPS27, TNNT1, UBC, YAE1
